microRNA set: guanylate cyclase activator activity (GO:0030250)
Species: Homo sapiens
Database: miEAA, GO Annotations indirect mature

microRNAs (1):
hsa-miR-335-5p
